# glucuronosyl-N-acetylgalactosaminyl-proteoglycan 4-beta-N-acetylgalactosaminyltransferase activity

Organism: Xenopus tropicalis
Source: Gene Ontology annotations
Aspect: molecular function
Evidence codes: IBA biological aspect of ancestor

Catalysis of the reaction: D-glucuronyl-N-acetyl-1,3-beta-D-galactosaminylproteoglycan + UDP-N-acetylgalactosamine = N-acetyl-D-galactosaminyl-1,4-beta-D-glucuronyl-N-acetyl-1,3-beta-D-galactosaminylproteoglycan + UDP.

Genes annotated directly: enables, IBA (6):
- csgalnact2 (chondroitin sulfate N-acetylgalactosaminyltransferase 2)
- chsy3 (chondroitin sulfate synthase 3)
- chpf2 (chondroitin polymerizing factor 2)
- csgalnact1 (chondroitin sulfate N-acetylgalactosaminyltransferase 1)
- chpf (chondroitin polymerizing factor)
- chsy1 (chondroitin sulfate synthase 1)

Identifier: GO:0047238
Synonyms: glucuronyl-N-acetylgalactosaminylproteoglycan 4-beta-N-acetylgalactosaminyltransferase activity; glucuronyl-N-acetylgalactosaminylproteoglycan beta-1,4-N-acetylgalactosaminyltransferase activity; N-acetylgalactosaminyltransferase II activity
Parent terms: is a acetylgalactosaminyltransferase activity
